Gene-disease associations from all sources, text mining included, DisGeNET
Organism: Homo sapiens
Each line gives the genes, then the name.

PLXNA2 -> Retinal arteriovenous malformation
ABCA4, PLXNA2 -> Retinal astrocytic hamartoma
RB1, FAM111A -> Retinal calcification
GUCY2D, GNAT2, BEST1 -> Retinal cone dystrophy 2
AGXT -> Retinal crystals
KCNJ13 -> Retinal dots
DRAM2, C8orf37 -> Retinal dystrophy with early macular involvement
LRP5, RHO, FZD4, TREX1, TSPAN12 -> Retinal exudates
CNTF, CCN2, TGFB2, MIR21 -> Retinal fibrosis
ABCA4, BEST1, PROM1, RIMS1, ZFYVE26 -> Retinal flecking
KIF11, NDP, TUBGCP6, ATOH7, PRSS56 -> Retinal fold (finding)
GFAP, RAC1, VIM, PADI4 -> Retinal gliosis
AKT1, PTEN, TSC1, TSC2 -> Retinal hamartoma
CLU, EPAS1, RBL1 -> Retinal hemangioblastoma
ACTA2 -> Retinal infarction
COL2A1, KMT2B, COL4A4, RPE -> Retinal lattice degeneration
GAD1, SLC50A1, UCN3 -> Retinal microaneurysm with diabetes mellitus
VEGFA, WASF1, VSIR -> Retinal nonperfusion
CEP290 -> Retinal pigmentary degeneration
PLXNA2, VEGFA -> Retinal thickening
CFH -> Retinal thrombosis
KRIT1 -> Retinal vascular malformation
LPA -> Retinal vascular occlusion
IKBKG -> Retinal vascular proliferation
IMPDH1, PGK1, PGK1P1 -> Retinitis Pigmentosa 10
PRPF31 -> Retinitis Pigmentosa 11
TULP1, TULP2 -> Retinitis Pigmentosa 14
CA4, FSCN2, PRCD -> Retinitis Pigmentosa 17
PRPF3, PRPF31, LSM2 -> Retinitis Pigmentosa 18
RPE65 -> Retinitis Pigmentosa 20
CERKL, ITGA4, MPP4 -> Retinitis Pigmentosa 26
TOPORS -> Retinitis Pigmentosa 31
RHO -> Retinitis Pigmentosa 4
IDH3B -> Retinitis Pigmentosa 46
PRPH2, ROM1 -> Retinitis Pigmentosa 7, Digenic
AIPL1 -> Retinitis Pigmentosa, Juvenile, Aipl1-Related
SPATA7 -> Retinitis Pigmentosa, Juvenile, SPATA7-Related
RPGR -> Retinitis Pigmentosa, X-Linked, And Sinorespiratory Infections, With Or Without Deafness
ABCA4, CNGB3, MBTPS2, SCGB1D4 -> Retinitis pigmentosa inversa
RB1, DHFR, RBM45 -> Retinoblastoma unilateral
